# protein transport along microtubule to kinetochore

Organism: Candida parapsilosis CDC317
Source: Gene Ontology annotations
Aspect: biological process
Evidence codes: IEA electronic annotation

Any process in which a protein is transported to the kinetochore along a microtubule.

Genes annotated directly (1):
- CPAR2_201100 (uncharacterized protein): acts upstream of or within, IEA

Identifier: GO:0140210
Parent terms: is a protein localization to kinetochore; is a establishment of protein localization to chromosome; is a protein transport along microtubule
